GO term: cellular stress response to acid chemical
Species: Escherichia coli K-12
Database: Gene Ontology annotations
Description: Any process that results in a change in state or activity of a cell (in terms of movement, secretion, enzyme production, gene expression, etc.) as a result of a disturbance in cellular homeostasis caused by the chemical structure of the anion portion of a dissociated acid (rather than the acid acting as a proton donor). The acid chemical may be in gaseous, liquid or solid form.
Identifier: GO:0097533
Parent terms: is a stress response to acid chemical; part of cellular response to stress; part of cellular response to acid chemical
Aspect: biological process
Evidence codes: IEP expression pattern; IMP mutant phenotype

Genes annotated directly (4):
- garP (galactarate/D-glucarate transporter GarP): acts upstream of or within, IMP PMID:38466471
- ylaC (putative inner membrane protein): acts upstream of or within, IMP PMID:38466471
- ibaG (acid stress protein IbaG): acts upstream of or within, IEP PMID:22534295
- yobF (DUF2527 domain-containing protein YobF): acts upstream of or within, IMP PMID:19734312
